fxyd2
Homo sapiens, Harmonizome dataset GeneRIF Biological Term Annotations

FXYD domain containing ion transport regulator 2. This gene encodes a member of the FXYD family of transmembrane proteins. This particular protein encodes the sodium/potassium-transporting ATPase subunit gamma. Mutations in this gene have been associated with Renal Hypomagnesemia-2. Alternatively spliced transcript variants have been described. Read-through transcripts have been observed between this locus and the upstream FXYD domain-containing ion transport regulator 6 (FXYD6, GeneID 53826) locus.[provided by RefSeq, Feb 2011] (NCBI Entrez Gene Database, 486)

Set type: biological term
Association: gene-biological term associations from literature-supported statements describing functions of genes
Measurement: association by literature curation

Genes (5):
- SLC1A3 (solute carrier family 1 member 3)
- HNF1B (HNF1 homeobox B)
- FXYD2 (FXYD domain containing ion transport regulator 2)
- ATP1A1 (ATPase Na+/K+ transporting subunit alpha 1)
- PCBD1 (pterin-4 alpha-carbinolamine dehydratase 1)
